Transcription factor: ZSCAN29 (zinc finger and SCAN domain containing 29)
Species: Homo sapiens
Database: ChEA3 tissue library, skin
Content: genes co-expressed with the factor in samples of this tissue

Co-expressed genes (300):
GDI2P2, RP11-451H23.1, RP11-85L21.5, XXBAC-BPGBPG24O18.1, RP11-674E16.1, ZNF839, KRT18P26, RP11-175I17.6, RP11-365O16.1, RP11-574K11.27, RP11-392A14.9, RP11-321A17.3, NPB, RP11-713H12.2, RP5-994D16.12, AC010287.1, SLC2A11, RP11-667M19.1, KDM5D, BOLA3P1, RP11-374M1.9, CEP250, RP11-75A9.1, LYPD6, MAGI2,
DIS3L, RP11-576C12.1, USP49, RP11-95I19.1, RP11-139E19.2, MTCO2P17, MRPL57P3, RP11-313I2.6, UBE2Q2P8, RP4-713B5.2, RP11-686D22.3, FKBP4P1, SYTL2, DHRS4L1, MTCO1P17, BTBD8, PFN1P6, CTD-2583A14.11, BTBD18, RP11-463O9.1, NR5A1, WDR82P1, HNRNPA1P76, VDAC1P4, ELOBP4,
UBA52P6, URGCP, RSAD1, DNAJC27, SLX4, ZNF826P, ZNF887P, RP11-281O15.7, HBS1L, AC007228.8, AC008171.1, C1orf50, RPS16P8, XPO5, SNRPGP15, PCDHGB9P, SYT15, CTD-2542C24.14, DENND2C, TIAM2, IQCB2P, C8orf89, TRIM65, ZBTB8A, MLLT10P1,
AAK1, ENPP7P4, RP1-272E8.1, RP11-87N3.6, TTLL7, LYPD6B, AC138623.1, RP11-20L24.1, RBMX2, PNPT1, RPS20P33, RASL10B, MTCO3P8, DLX1, SLC2A6, CATSPERQ, RP11-486G15.1, RP11-391L3.5, ATP6V1H, CDK5RAP3, ZNF407, ANAPC1, IGHVII-30-43, RP11-144C15.1, PTGES3P1,
DPH6, NCOR1, MPC1L, RPL30P15, UTP6, ZNF644, IFRD1, RP1-168P16.3, AC004824.1, AC004824.2, PRELID3BP8, NAA50, RP4-800G7.2, AL645728.1, ZNF281, RP11-640M9.4, ZNF354C, RPL7AP11, FBXO5, RP11-795F19.5, BDP1, FANCB, RAPGEF2, NPM1P26, SENP6,
PDCL, FSAF1, RRP12, INVS, ESCO1, AKAP9, ERICH4, CTBP2, BCLAF3, VPS37A, GTF2IP23, BRPF3, TCFL5, CTD-2224J9.8, DHTKD1, SPATA3, AC008173.1, NTAN1P2, MARK3, C7orf25, GATD1, RP11-466G12.2, AC090154.1, NSRP1, NAPB,
IL17C, DNAJC7, SEPTIN7P7, PLCB1, RP1-196A12.1, AC012513.4, SASS6, NPIPP1, CTC-412M14.5, RP11-629O1.4, RP13-15M17.1, RP11-651P23.2, GFM1, CNNM1, AC013439.4, ABC8-43014700C16.1, RPP14, AC005086.2, NDUFB4P8, MAGI1, KNOP1, ANKRD20A3P, TEX21P, NUP58, BRI3BPP1,
DUSP3, CHFR, CCDC57, PRX, NIFKP9, FAM219B, SRSF10, TMEM120B, RP11-529A4.7, RUFY3, FAM204BP, NECTIN4-AS1, AC074338.4, ME2, RFC1, GNAZ, MT-ATP8, RNASEH1, TAF1A, BLZF2P, EDA2R, IBA57, RP13-580B18.1, HELQ, POLR1A,
CEP97, TUBGCP4, RPL5P35, SEMA6B, TBC1D30, ANKRD20A8P, AGAP10P, ZKSCAN7, ATP5MGL, ENAH, SPA17, ESF1, RP11-420K14.6, CTB-88F18.3, ZNF157, RAB3GAP1, MGA, SLC26A5, ZNF322P1, ABC7-42404400C24.1, AC005086.1, ANKRD16, DIRAS2, RP11-248C1.4, ZNF8,
RP11-252I14.2, RP11-409K15.1, ZNF143, ARHGAP8, SMC6, TRIM36, AC008759.1, RP11-474D14.2, SLC23A3, LMBR1, CPSF4, ITGAD, SNX4, ACCS, SYNE4, RP11-616K22.1, AGAP5, COX4I1P2, ADAMTS6, TXLNGY, DAND5, ZFC3H1, POLE2, RPS3AP12, HMGB1P24,
RP1-217P22.2, ZCCHC18, SRGAP1, TARS3, PSPC1, GPR180, MTND2P9, PPP1R26, AC007000.10, AMD1P3, SNRPGP4, RPL36AP33, ZNF34, TSACC, IGHVII-20-3, RP11-454F8.2, ARL5AP2, BNIP3P40, CCNJL, STK39, RP11-142L4.2, CARNS1, CIAO1, CAPS, TCF25,
HNRNPA1P11, PPFIA1, B3GALNT2, THOC2, AC138645.2, PCCA, C14orf39, AL691477.1, GPATCH4, AGAP12P, ALKBH8, CTB-159G17.4, TBC1D24, N4BP2, MED13P1, PLAAT3, YWHAEP7, MRRFP1, DNAAF2, MAP3K14, AC004453.8, AC108448.2, ATOSA, PHEX, CTC-539A10.7
